Organism: Mus musculus
Source: Alliance of Genome Resources curated wild-type expression
Aspect: anatomical structure

Genes expressed here (2):
- Bmp4 (bone morphogenetic protein 4): (TS25, RNA in situ) PMID:10467942
- Msx2 (msh homeobox 2): (TS25, RNA in situ) PMID:10467942

Structure: posterior fontanelle
Identifier: EMAPA:19200
Parent terms: is a fontanelle
